Organism: Mus musculus
Source: miEAA, NPInter mature

microRNAs (4):
mmu-miR-3099-3p, mmu-miR-542-3p, mmu-miR-669l-5p, mmu-miR-704

microRNA set: Klhl21
